Transcription factor: ZNF558 (zinc finger protein 558)
Species: Homo sapiens
Database: ChEA3 tissue library, upper GI
Content: genes co-expressed with the factor in samples of this tissue

Co-expressed genes (300):
FAM43A, NUDT16, MOG, TESMIN, TMEM26, FYN, RPL23AP77, PON1, RP11-55K22.2, MOXD1, POFUT3, TRIM60P16, RAB9A, RP11-758I14.3, LDHC, RAMAC, MTARC2, LSMEM1, MYOCD, TMEM114, CT62, LOX, ZNF682, PROKR2, BPIFB4,
PTCH1, EZHIP, FTHL17, MAGEC1, FOXR2, MAGEB1, UCP3, MAGEB2, COL9A3, PAGE2B, ITLN2, AL513412.1, MAGEC2, CDH8, PRSS56, KRTAP19-1, CMTR2, RP11-566K19.12, BCRP9, EFNA4, ECEL1, GDF10, HOMER2P1, KCNE1, RP11-555K2.2,
ZNF780B, NFYA, SPINK6, CST1, AC103563.3, IGFBP2, TUBGCP4, TNP1, RP11-555K2.1, FAM229B, KCNJ5, IKZF4, PRDM10, IGSF9, KLHL14, SIM1, RP11-738O11.13, AC012512.1, ZNF425, PRICKLE4, PRAMEF17, H1-9P, ZNF284, ZNF439, ASRGL1,
PCSK1, PES1P1, INHBB, AC113404.1, SEPTIN7P2, SYCP2, CDK14, RPL13AP25, VCX3A, ZNF816-ZNF321P, USP45, CTD-2194F4.2, CROT, SLAMF9, FASLG, GBA3, AASS, PREX2, RP11-465I4.3, KRI1, CYP11A1, CYP4F32P, MAGEA11, FOXO1B, KDSR,
TRIM51EP, FCRL1, LRRN4CL, RP11-1281K21.10, H3C6, ROS1, ZNF181, GOLGA8T, CCN6, NPM1P13, COL22A1, AC011043.1, TRIM5, PPT2, FRMPD4, TERF2IP, IGFBP5, VN1R80P, RP11-359P18.1, AP000593.5, PLOD2, ARMH4, PPP6R3, RP11-574M7.2, ZNF8,
SSBP2, LRRC37A7P, RPL7AP65, RP11-495P10.9, FBXO40, DOC2A, COL2A1, CTC-295J13.3, RSBN1, MTCYBP3, AKR1B10P2, LHFPL1, KRT75, COL9A2, HEPN1, PAGE2, VCX3B, COLEC12, AKNA, PHB1P4, POLR2H, NUTF2P6, SORBS3, ARL9, AQP11,
SPINK13, SOSTDC1, CH17-53B9.2, CRYZ, MYO19, EEF1E1-BLOC1S5, PDLIM3, FHIP1B, RALGPS2, AC073065.3, TPBG, YRDC, RP13-492C18.2, PSMB4, AL353662.1, CLEC4M, RP11-759F5.1, FOXF1, C19orf25, PIH1D2, HAL, CTXN2, RP1-142F18.2, SEPTIN3, SYT12,
CERT1, HLA-V, C2orf69P1, FLRT2, RPSAP28, SLC4A1APP2, RP11-467J12.3, ACVR1C, UBBP1, CRIPAK, RP11-163G10.4, UGT3A2, AC090954.5, ARHGEF40, PAIP1P1, HUS1B, RABGAP1, KHDC1L, RP1-228P16.7, GOLGA8A, PRSS33, DLC1, ZSWIM5P2, NUPR1, NPHS1,
ENAM, TMEM42, CYP2F1, SNRNP35, AC138517.6, FAM43B, RP11-326C3.16, PHETA2, MRPL21, HLA-F, TEX11, RP11-437B10.1, DSTYK, H3P12, DSCR8, FZD1, KRTAP20-2, SLC25A36, ROBO1, ZNF669, NFIA, AC007325.4, RTCA, ELN, PLCH1,
POTEB3, PNLIPP1, RP11-1109M24.7, HERPUD2, SYN3, RP11-12A20.7, CACNA1I, RP11-503N18.5, L3MBTL1, RP11-106M7.4, SP3, CTB-47B8.1, CCT6B, TNRC18P3, ZFYVE19, NDRG1, BORCS8, GLRA2, RP11-231P20.6, AC010677.5, FAM153A, CFAP144P1, NCBP2, P3H2, ZC3H11A,
SMIM15, MATN4, DALRD3, PPIAP6, RP11-455G16.1, ARSF, BDH2, CCDC73, LGR5, ADGRF2P, HAPLN1, ST6GAL2, SLC66A2, CACNG2, GGN, ACSM3, RP11-241F15.10, RP11-290L7.5, PRAMEF14, ELF2, RPS23, ZMAT3, C10orf143, UBOX5, PCP2,
RP11-158M2.6, LRRC37A9P, TNFAIP8, AC012671.2, ADAM7, PIPSL, IL17D, NDUFA5, AMER3, RAC1P4, OR10AA1P, RPS20P24, SLF2, RPL30P11, NXF2B, AC010150.1, DMAC1, GABRA2, PLA2G7, GLUD1P2, RP11-306I1.1, C1QTNF2, TMED8, P2RY11, BTG3P1
